JMJD1C (jumonji domain containing 1C) (part 3 of 3)
Homo sapiens, TFLink, small- and large-scale evidence

Targets, continued:
KCNAB3, N4BP2L2, IMPDH1, ERLN, RUFY4, PIAS4, TLR6, SCFD2, DAPP1, RWDD1, COX18, TMEM183A, RBM4, CAPN11, AADACL3, NOL12, FAM168B, ZNF321P, AGPAT2, KIF3A, NOP10, DHX36, MARCO, UPF2, NT5C3B,
GTF2E1, PTDSS1, HEATR1, KLF2, MRPS16, KCNB1, SMARCAD1, GATC, ZC3H4, RRM2B, SWAP70, UCP2, EFCAB11, NME2, NDUFV3, KIAA1586, MTFP1, TRAV5, GPALPP1, SELENON, ZNF253, RAG1, PET117, RTN4RL2, EXOSC4,
MTSS2, TRUB1, AK7, AKIP1, MCFD2, SIGLECL1, TANGO6, MAGI3, FAM117A, DRAP1, SMAD1, SS18, IRAK1, IPCEF1, MED12L, KIZ, SOCS4, CETN2, CAMK2D, GREM2, KIF1C, FGF8, PLEK, OR52K1, TPR,
THAP12, HCLS1, FAM3D, MB21D2, CD160, HMBOX1, C11orf91, WDR35, PEAK3, ANP32B, SESTD1, REV1, UNCX, RPL19, ITCH, RNASE6, SH2D7, ID1, TMEM259, RNF157, KLHL11, FADS2, MMADHC, CNIH4, FLOT2,
C20orf141, BCKDK, CCZ1B, E4F1, CELF1, CALY, TCF12, CAMKMT, CASP5, TADA3, OSMR, BCL6, CCNJ, CCDC40, DIP2B, FAM131A, SAP130, MTHFD2, GTF2E2, FRA10AC1, TTC7A, LAX1, IGLV3-10, CDC20, WASHC3,
SCRT2, SFXN2, FGFR1OP2, PSMD12, ESCO1, NAPA, HGSNAT, PPP6R1, SEPTIN2, SLAMF7, DHRS1, MAN2A1, FAM170B, NTN3, GPR34, CASP1, OSBP, SESN3, DUSP7, ANKRD28, DAPK1, DVL2, SH3BGRL2, PNPLA3, ZCCHC14,
SYCE2, UGGT2, ACP3, ARF1, LRP2, FAHD2A, DUS3L, USP24, SPTY2D1, TJP3, JOSD1, ZWINT, TMX3, RAB4B, EIF1, UBIAD1, SPIN1, BOD1, GABARAPL1, RBM7, NFU1, RARS1, STK11, AVPI1, NANOS3,
FNIP1, WDR45, VTA1, KRCC1, FRAT2, ETFRF1, TMEM205, CHERP, BCAR3, ZC3H10, TIA1, SEPSECS, EDC3, LRP2BP, ZNF746, COPG1, RASAL3, RHOC, BMPR1A, TNFRSF12A, AASDH, AIMP2, ELK4, CELSR2, DYNLT3,
GIPC2, CRPPA, PPP2R2A, LRRC34, MC3R, MANF, RNASEK-C17orf49, MCTP2, KRTAP12-3, RASD1, TRGV9, RETREG1, ZNRF2, CRIP1, VILL, TIMM29, UBC, FRS3, SNX19, SH3KBP1, DCPH1, TMEM138, MARCHF6, MAFA, DENND6A,
AMDHD1, STAM, AGL, SNX14, DVL1, DYNLT4, CCDC57, MYL12A, MIB1, HCFC2, RPS2, KATNAL1, ZNF121, LRRIQ3, B9D2, EVPLL, MIEF2, PGD, ZFX, RO60, DCUN1D5, ERI2, BAX, FASTKD2, SLC25A17,
IFT140, HTR5A, OLA1, KDM5A, SPATA1, AMN1, GRAMD2B, HJURP, EXOSC6, PAK6, DCTPP1, IKZF4, WDR89, RPS12, SLC38A2, MLX, BBS5, ATP8B4, SLAMF8, CENPN, SNX5, CSNK1G2, ZNF222, PRMT2IP, FNDC8,
CCDC78, CCNF, FZD7, ZFP62, AP4E1, NIP7, NBEAL1, SUMO2, RRP12, TOP2A, ZNF705A, CKS1B, MBTPS2, MDH2, IL17RE, ZNF44, OAF, BSN, ADGRG5, BAG3, ZNF106, KLHL4, HESX1, STRADA, CYP1A1,
RMP64, SRSF11, HCK, SELENOH, GLYCTK, TRDV2, GINS1, STK38L, RNF121, CERT1, S100Z, GNGT2, KLHL9, NUP210, C2CD5, VAMP2, CXCR6, CAMSAP1, EPS8L2, DGKH, ACSL4, SVBP, CIP2A, MELTF, PSMD11,
FZD5, UFSP1, OAT, DENND2A, C1QTNF6, BATF2, HMGA1, TAF4, NFAT5, MYO5A, MMACHC, NOS1AP, CEP55, MLH1, GLE1, HEG1, NUDT4, ASB16, PPARGC1B, TADA1, PXMP2, ITGA3, TFB2M, DDHD1, FAXDC2,
COQ6, GOLGA2, BMPER, PCCA, FPR2, EFCAB12, SLIT3, C12orf43, HS2ST1, ZNF641, RPS10-NUDT3, H1-2, UBQLN4, IFIT5, SORD, DIXDC1, MARCHF7, KDM5B, FAM156A, ORAI1, NUDCD2, CCDC102B, RPTN, ZNF616, CDC25A,
ADCY9, NABP1, BRIP1, NPAT, VRK1, SEMA3F, SHISAL2A, ARMCX5, DEPDC4, HDGFL3, SNRPD3, RAB3GAP1, AKIRIN2, PCDHB7, TRAJ10, MGAT4A, EPB41L5, UBLCP1, ITPR3, INSRR, IL18R1, CHEK2, CSTF1, BEND3, FBLN7,
TOP3A, SECISBP2, TAF5L, WSB2, UBE2A, CHST12, ANXA7, DRC8, TMEM71, TRIM62, FAAH, MTCL1, SAMM50, GNG3, ISCA2, HARBI1, RASGEF1B, RETREG2, TOP6BL, DDA1, TMUB2, MPO, HMGCL, MGA, DOK2,
EIF4H, OR6C4, LITAFD, FSD1L, TRAF3IP3, FXYD5, KLK10, SRPX2, GNG4, WFDC1, SLC67A2, C11orf98, ZKSCAN1, FANCL, METTL6, PMS1, E2F2, RAB43, BSND, BRAT1, TSLIG3C, DLEU7, MORN5, ZBED8, FUT4,
SMURF1, CCT6B, ZDHHC3, PCSK7, CAP1, TRIM11, ZFYVE26, RAB35, SLC38A10, SUV39H2, C8G, FAM229B, RHOF, NT5DC2, HAS2, SLC25A15, PSMA2, BANF1, INCENP, GORASP1, CAPN14, PCBD1, DIDO1, PKNOX2, ANP32A,
FRMD3, TIGD2, TMEM256-PLSCR3, IRF4, ANGPT1, VPS18, PDK2, METTL15, PIWIL4, IGF2BP3, WDFY2, WDR24, FSAF1, ZFHX2, AGBL3, PAK4, MICU1, AGO3, HSF2BP, PAPSS1, CREB3L4, PPP1R36, P4HA2, NCAPH, REXO4,
MAPK8IP2, CHMP4B, TOMM20, JTB, INTU, PGAP2, PSPC1, UBFD1, CDC42SE1, ATP2A1, DIPK1A, SLC25A36, BPGM, ERCC6, STX5, USP5, DGUOK, LRIF1, REST, TFAP2A, TIMCC, PLEKHA2, ENTPD4, SPINT2, MED6,
PARD6A, INPP5A, SETDB2, RAD54L, GPR171, PDCD11, ATP5PB, TMEM39A, PLD1, SYS1-DBNDD2, ZFTA, DPF2, GRAMD4, PEAR1, TAF5, ARMH4, ZBTB3, GPAT3, FHIP2B, APOBR, PPM1F, POM121L2, PTS, LRRCC1, ZNF436,
PIGC, IFT38, PEX14, ITGA7, HEATR5A, IPO9, RHOQ, CCP110, ANKRD11, RFK, THBS3, CBX4, SDHB, MMUT, URB2, CHMP7, PREPL, ZSWIM6, TGIF2-RAB5IF, NFKBIE, CARMIL1, ZDHHC2, HSPG2, ACBD7, B3GALNT1,
ACAP1, GBP4, HELZ, MAP6D1, RWDD3, TP63, SLC16A5, KIT, CARHSP1, SAMD9, LYRM4, VAMP3, RIPK1, EEF1G, LTBP1, PIGF, SLC4A1AP, ASPM, SPOP, HDAC4, U2AF2, TRAM1, PCYOX1L, BLTP2, S100A6,
RNF141, THAP2, TMEM130, UAP1L1, SCCPDH, MMP24OS, FAM217B, ADM5, FBL, KHSRP, CCDC124, TTI1, LCK, TXK, EIF1AX, PANK2, ZNF143, DNAJB1, GLT8D1, METTL17, SMAD2, RPS15A, WDR77, MFGE8, UBXN4,
SEMA5B, GART, HAUS8, KLHL35, PDLIM7, CRTAP, SV2A, LDB1, GALNT11, ZNF516, NINJ1, ZNF575, SNX25, CDKAL1, CFL2, TBC1D15, LSM1, STAR, SRP68, MYCN, ZFAND3, RNF122, GNPNAT1, SLC25A13, TPGS1,
RDH12, FADD, KDELR2, SRSF9, ATP10D, MPZL1, NUP62, MRPL35, TRAPPC11, SPATS2, PABIR2, SH3RF2, PPIL2, ACTL6A, ACADM, TMEM117, PTX3, CEP162, DDOST, OLFML2A, ALDOA, CD200R1, HSD17B13, RFC1, FAAP24,
MIOS, SCNN1G, TCP11L1, NABP2, ZSWIM9, KLHL25, TTF2, EOGT, RGL1, USF2, RNF32, MKI67, OR2T34, DAPK3, TRIP4, RBIS, HNRNPD, RSRC2, LAPTM5, SLC25A28, TSPAN14, MUTYH, TTC34, PRDX6, KMT5A,
D2HGDH, LMBRD1, KCNE2, STX16, TIMM10, CELF3, JSRP1, TGIF2, GTF2H5, DNAJC1, GXYLT2, ELMOD2, RHOT1, AFG3L2, VAMP8, STARD9, FAM78A, GPRC5B, CCL13, TNFRSF21, TRGJP, ALPK1, SLC1A4, RASSF4, CEP57L1,
MCC, FTCDNL1, PLEC, NSG2, PEX6, HEY1, RCN2, NCAPG, ABCC10, CCDC177, THUMPD2, IL23A, RAP1GDS1, OASL, CPNE6, C11orf42, DHRS12, MOB1A, EMSY, ATP6V0A2, C5orf67, TFAP2E, C16orf95, AIRIM, PCBP2,
VDAC3, KCTD3, CTSZ, PPP1R12A, ABHD14B, GAS2L1, NT5C3A, MTHFD1, PNPLA7, ZNF324B, SHF, CREG1, CZIB, MTBP, STING1, SRRD, RNF115, LCA5, BCL7B, PRKCQ, RBM45, GOLGA8A, CEP68, FEZ2, KRT10-AS1,
POLR2K, SLC2A14, CUL9, TTC5, SMIM29, APLP2, AOPEP, CARS2, EFNA5, POC5, CCDC22, TYR, GXYLT1, E2F5, INA, OXGR1, NLRC3, ZNF550, TMEM256, SATB1, ZNF507, TOMM22, LYSMD2, TAF13, ZNF317,
NELFA, ANKS3, RELT, RBM12B, DYNC1LI2, PURA, SELL, BCAT2, PPAT, IFT56, AMBRA1, DDX28, SLF1, TTC33, CD164, CHCHD3, TPP1, NOXA1, CDS2, MYOF, PREP, NCAPH2, C5orf15, ANKRD9, TRAJ6,
XPO4, MAN2A2, ADAM15, ARRDC3, MCMBP, ARL8A, DUSP1, EIF2A, C2orf42, ZNF587B, CHD9, ECM1, SPATA2L, TSR3, NUFIP1, CDKN2D, CLCN2, LPIN2, DDX49, ADAR, ZNF862, ABCA7, ADAT2, KCNJ4, EMC8,
ZRANB3, PTPMT1, RPAP2, KAT5, CNBP, BORCS5, BCS1L, PBK, RNASEK, TIRAP, FBXW11, NT5DC3, CHCHD2, MAK, SLPI, FOXO6, SPG7, LNPEP, NEUROG2, HS3ST3B1, CD101, SGCE, AZIN2, PSKH1, TMEM109,
CYB5R4, AKT1S1, TRMT13, DOCK2, IER2, NPM3, PITX3, TMPPE, MAP3K10, CHCT1, ARFRP1, SYT14, GLO1, ABCE1, GIMAP1, BBS10, ARL4D, C1orf174, STK40, CALCOCO2, BICD2, C5orf22, POLR2I, IDE, GSR,
TMEM232, SLC35F6, EEF2, HHEX, TREM1, ETV1, CCND2, ALG5, PCP4, TYRO3, CYB5R1, IL1RAP, NPHP4, MIB2, UBE3C, OSR2, ALDH7A1, PROS1, EEF2K, MED13, CIMIP2C, TAF6L, MBD1, PTK7, IGFL4,
SLC66A3, FOS, SLC25A5, CAPN7, BCLAF1, RBM27, TSEN15, CCAR1, RPL7L1, PPP4R3A, HECTD1, GBA2, TSC22D2, NDUFC2-KCTD14, ZNF628, STK38, UBAP2L, PLXNA2, SPA17, WDR7, STK3, TMTC2, WRNIP1, SPMIP4, YEATS4,
PCDH12, LIMD1, TMEM68, PLAAT5, UBE2F, TMEM41B, ZFYVE28, CENPA, ZMYND8, PPIB, ADRB2, CACUL1, PIK3R5, ZNF221, LAMTOR1, C8orf44, LACTB, RPS6KB2, UST, MRPL46, PLVAP, TP53I13, CLTB, RUNDC1, NDUFAF4,
SLC66A1, DNPH1, OAZ2, EVI5L, KLHDC1, UHRF2, JDP2, DUSP2, NLRP3, HSD11B1L, CCDC137, TYK2, TSPAN17, FBXO15, C21orf58, ZNF26, MRPL12, CNIH2, MRPS24, DOCK5, CDC42EP4, RBSN, GDPD1, AMOT, MAPDA,
MNT, DHX37, WWC3, TMEM248, C1orf159, ABCB8, ST7L, ZBTB20, KDSR, PRMT9, NEK3, TTC16, NRN1, LIN7A, ECT2, ERCC6L, SCARB2, SLC22A17, ME3, NUP98, MYO9B, MRPL22, CLK3, STYX, TALDO1,
SMG5, VEGFA, PLPBP, MFAP3, ATP8B2, EXOSC2, ARID1A, ITGB1BP2, CEP120, PRKCI, FTSJ1, SEC24C, DPP3, DNLZ, KIF27, NTRK1, VPS13C, CPQ, BICRAL, RBMS1, BARHL1, CRKL, TFE3, TRMT10C, KCNA3,
NECTIN2, SPSB1, MYO9A, RABEPK, SART3, SLCO5A1, TICRR, HIVEP1, LRRC28, DBP, PDK1, ZNF805, RAP2A, TLL2, RNF8, KDM1A, SLC17A2, SEPTIN11, ZNF160, STK35, CBY1, ACOT8, CEP152, NCKAP1L, RREB1,
SRXN1, NBPF3, IGF2BP1, HOXB5, NANP, CHRM4, ST8SIA6, MIS18A, TMEM87A, HPS4, ZNF784, MAFB, ST13, NCAPD2, MANBAL, ERAS, SBSN, SPTLC1, ZNF319, MAP4K4, BPIFC, CCNYL1, DOT1L, DCTN4, MRPL40,
MSRA, EXT1, MEMO1, PTPN11, MFNG, PIP4P1, TPD52L2, SLC36A4, TRIM21, GRIN2D, ARTN, OSTF1, PIP5K1A, NSUN3, ERBIN, TMC8, AFTPH, TMEM150B, TGFBR2, RDX, MTMR9, SPATC1, MRPL10, EVPL, ACAA1,
UBR2, MCRIP2, RPRD1A, PASK, TOGARAM1, CLMB, TTC38, USP13, TSPYL2, CBX6, NDUFA9, ASB1, TOLLIP, SRFBP1, OGFOD3, FOXO3, MXI1, MED21, CCDC9B, CDA, IPO7, MICALL1, CTF1, PA2G4, FICD,
RNF103, RALBP1, NPC1, TRNP1, SHOX2, TKFC, DYNLRB1, OTUD5, KMT5B, C2orf81, ENAH, SRPK1, ZSCAN30, FAM89B, IFI6, SEC14L5, TMED9, TMEM131, FAM76B, ABHD16B, TCEAL6, TTC13, VNN3P, TSPOAP1, ZNF180,
SLC68A1, MEIS2, ZZZ3, MYL12B, ST6GALNAC3, UVRAG, ESRP1, ORMDL2, SLC25A29, PTGES3L, ACP6, LY9, HINFP, PUS10, GPX7, DDX55, MESD, ZSCAN29, RASAL2, ZNF790, IL5, ADM, PSAP, MGRN1, TMEM107,
IL12B, VPS36, RESF1, RILPL2, ABHD3, NRDE2, THAP4, SMAP1, TMEM200B, UXS1, GADD45G, ABHD17A, CFAP61, ABCD1, ITPKC, FASN, CCSAP, RCAN3, CPNE2, H2BC12, KMT2D, CENPO, APOO, AACS, RBM43,
PPP1R7, NDUFAB1, TRAJ52, NMD3, CWF19L2, TNFSF10, ALOX5AP, CBR4, HOXC6, CILK1, SERINC4, MYEOV, ABITRAM, ACKR2, BRD9, RNF149, GPS2, XYLB, ANAPC7, RANBP9, OXA1L, RPS27A, ITGB5, ISG15, ADNP,
NUP93, PCBD2, PHYH, CCNG1, THAP11, EXOC5, TRGV1, CEBPE, PRR14, FLYWCH2, LETM2, NIBAN2, MAP2K7, ZNF527, CACNB1, PTPRS, MGAT4B, FRY, SHPK, SZT2, ZNF207, F8, KICS2, INSR, SPEN,
MXD3, SHMT1, SGSM3, SSR4, BAHD1, ODC1, RHBDD1, ITGB7, BBOF1, ARID3B, CEBPG, SWSAP1, SPATS1, C3orf86P, CCDC175, TCF25, PAF1, ITGA9, ABCC12, GCHFR, NDUFS4, PTER, FBXO30, MCF2L2, ECPAS,
ZNF248, AP1S2, SIRT6, FOXP1, ZSWIM1, WNT10B, PHF3, BAG5, PSMD10, MDK, PPP1R8, MAP7D1, HERC1, SNRPC, MTM1, GUCY2D, TOX, RBM18, ALKBH6, PGGT1B, DAP, ZNF230, RPS29, SDF2, TBC1D17,
SLC10A7, BRPF3, CLASP2, SMPD2, CALR, TMEM143, BOLA1, ADPRS, GGA1, MYLK4, ANGEL2, ALDH1B1, MCUB, TIMMDC1, UTP3, TRMT61B, PRMT2, TMEM14B, EIF5B, KLHL42, CYB5D2, KCNS1, P2RY13, NR2C2AP, EXD3,
GADD45GIP1, TICAM1, RFNG, BIN1, XPO6, SNAP29, GAB3, VPS37C, EIF4G3, TOX4, RLIM, HNRNPH2, ZNF585B, KYAT1, TMT1B, TM7SF2, ZNF267, PRPF40A, DYNC1LI1, KLHDC4, RPL18A, PCBP1, NFYB, SNRPB, MTO1,
PPP2R3C, ARCN1, SMIM8, NEK9, C6orf120, SLC35E4, CRYBA4, FANCM, HTT, ATP6AP2, TRPC1, TTLL10, TRAF4, TOR1A, ZDHHC7, SYAP1, LBR, SND1, TRAM1L1, FRS2, ADAM22, NFKBID, TASOR2, PLA2G4A, CHKA,
ZCWPW2, SUN1, TNIP2, NOG, CTPS1, DCAF5, IL18RAP, TBC1D14, JMY, PRAF2, UTP6, LIPT1, CAMLG, NDFIP2, ZMAT1, PYROXD2, UROD, DCP1A, PFDN1, USP2, ZNF773, KDM5C, PPME1, LZIC, RABGAP1,
TNFRSF10B, CCNB1, TSSC4, PIK3IP1, TOP1, NFE2L1, CLCC1, IRAK1BP1, ABTB2, MMRN2, EHD4, ZCCHC8, STARD3NL, NLE1, PYGM, TAOK1, AKIRIN1, TXNL4B, TUBB2A, CPD, ABCF2, ACOX1, TRAF5, XKR6, FAS,
ANXA4, NSD2, STEEP1, ZCCHC2, HNRNPH3, YIPF1, KHK, LARS2, ATAD5, FXYD3, AIG1, ZNHIT1, DYNLT2B, USP31, PEX7, SYP, CDH24, TMA7, SPPL3, RAVER1, ACACB, DCAF16, PSMD1, MAPKAP1, HDAC1,
IRX3, HOXC10, ZKSCAN5, ACOT13, NEK7, CCM2, COX8A, SPICE1, CLPX, NIPA2, MFAP4, RPL13, ADAMTS15, CISD1, ZBTB7A, DDX51, SCNN1A, FANCE, TREX2, PLD4, RXFP4, THAP9, TCEANC, IRF2BP2, CCDC71L,
SUPT16H, CAMK2N1, RNF175, MEX3B, STK4, KCNK5, ATP6V1C1, HERC3, KCTD20, RP2, ADRB1, SUSD1, C22orf23, GLA, UBAC2, TIMD4, ILKAP, EIF4G2, PPP1R3F, ASF1B, GFOD2, PEX13, SAP30L, DHX9, TNFSF13,
RASAL1, NDUFS2, COLGALT2, PLPP5, PPP2R5E, LCA5L, FH, RNF169, LTB4R, RPS19, MARCHF8, POLR2A, TMEM134, NPHS1, MX1, CCDC86, PPP3CA, SLC35F2, FAM110A, STIP1, HMGN5, HADH, KDR, ZNF646, CFAP43,
DELE1, ESYT1, PCLAF, PKNOX1, COA1, TCTN3, ABLIM2, SPAG8, TFIP11, PHF12, POLR2H, PLA2G15, SLC7A7, PLD3, TMEM250, HSD17B10, FMNL2, DNMT1, PPP2R5D, NME5, RPP40, CPS1, CIART, ATP2B1, FOXO4,
HDHD3, CDHR2, LYPLAL1, EXO5, WT1, CALM3, MIPEP, SPRING, TADA2B, ABL2, FAR2, AP2A1, ENHO, LTF, CALR3, UBXN2A, BBS9, ARHGEF12, ERGIC1, GPN2, SLC25A44, GATB, EPHA1, LATS1, THEM6,
CKLF-CMTM1, STRN, ZBTB39, CALCB, UBE2B, ZC3H12C, R3HDM1, MTPN, TARBP1, NFAM1, LFNG, NRG4, EGR1, DDX23, ADAT1, GRK6, PLCL1, YTHDC2, BORCS7, TMEM92, EI24, SMS, FHAD1, MAN1C1, KATNIP,
JMJD8, UBALD1, FSD2, EML2, PNN, MGAT5B, CTTNBP2NL, TKT, METTL1, WDFY3, MKNK1, ASB6, GJC3, VASH2, PIGH, HAGHL, SNX10, ARPC5, STAG2, TPM4, ROR2, CORO2A, ANKRD34A, APLF, ABR,
STAU2, PDHA1, VAT1, C8orf76, ERF, CCDC85B, PC, DNAAF5, SETMAR, ADAMTS3, OS9, CHI3L1, RPS28, PCNT, CPAP, H2AC4, IGLJ3, COMT, QKI, PALM, CDK5, UNC45A, SPATA12, DGLUCY, ATP1B1,
PRPF39, EPHA10, NGLY1, SNRK, TSPYL4, ELP6, RNF31, ARRB1, SLC7A5, B4GAT1, TBK1, MT1F, IGF2BP2, PIN1, IFT52, CCL22, MRPL28, NUPR1, DLX1, BDH2, UBE2K, MAGOH, PPP3CB, ZNF224, NT5C,
GSPT1, BNIP2, ANKRD39, CAT, PRADC1, PUSL1, NDUFAF5, SIGLEC9, GPR183, ZNF518A, SIN3A, FOXK2, RBM8A, NUDT18, HENMT1, RIC8A, NCAPD3, TRABD2A, AP1S1, RPL12, RBM23, C14orf93, P4HTM, TBC1D10C, SOST,
U2AF1L4, EZR, MX2, ILF3, ATF2, IL7, SLC27A6, CCNB2, HAPLN3, ZNF146, FAR1, SEC63, SIT1, MTX3, EBF3, RBL1, STXBP5, PPIL1, CYP4V2, SMAD7, ESPN, EED, CACNA1D, ARC, CECR2,
EIF5A, DHRS4, EXT2, CEP70, TRA2B, CLDN16, OAZ3, MAPK14, L2HGDH, ZNF526, AFF4, MAU2, CNST, WHAMM, ZNF517, DNMBP, MNDA, TSPAN10, ZMYND10, LTC4S, POLE, ADAMTS17, RLF, VWA5B2, EPS15,
ANKRD31, NHERF2, ACCS, MRPS28, ACVR1, RPEL1, USP48, MREG, CD86, OCEL1, RPL26L1, CSMD3, RAB34, MAST2, AGPAT5, LYG2, ARIH2OS, SUMO1, IARS1, CCNG2, VMA21, RCAN2, TNFSF4, MRPL33, ADA,
HAL, VPS26B, RCOR3, ZNF37A, VNN1, CD19, SASH3, H2AZ2, HOMER1, FIBP, UBE2E2, CCDC154, CCDC43, RAB11FIP5, TMEM177, GPR84, TRAV18, NDUFB6, GHRL, TDP2, CNOT6L, TMEM41A, LIAT1, KCND2, CLTA,
OTOP2, MDH1, S100A2, ZNF771, AUP1, CMTM4, DNAJB9, TUBD1, KPNA6, PEX11A, RNASEH2B, PPP1R16B, MICU2, SWT1, PPM1G, PEX5, C12orf57, KPNA3, EPHB4, ORC6, ELAVL1, ZNF74, NR1D1, RPL36AL, KIF22,
THEM4, HIRIP3, CA13, DPYSL5, PSMD5, WNK3, NDST1, AK5, SAMD13, CREM, CSPP1, SLC35E2B, RAB2B, LRP3, FOXA3, TMEM14C, LZTS1, BCOR, UBAC1, CORO1B, MID1IP1, NIPBL, MRPL15, AIFM1, KIAA1671,
DEFB1, SURF4, FUNDC1, ANKS6, LRPPRC, YEATS2, ZNF282, ATF6, ANKRD17, POC1B-GALNT4, POT1, NUDT17, ATF4, ISL2, THBD, TPCN2, LPIN3, MKRN1, ZSCAN22, DTL, CENPF, CCDC174, CDKN2C, NCOA5, CEP135,
NUDT15, ACSF2, SLC25A32, SLIRP, KIAA1143, SIRPB1, UNC13D, ERMN, FITM2, SSH1, ABCD3, WDR83, HIF1AN, PIK3CD, MACROH2A1, APOLD1, DBR1, TSLIG3A, MIDN, ANKRD46, ST8SIA4, NAA50, CDKN3, THSD8, MTRF1L,
AEN, CCDC126, CHN2, UBA52, SPECC1, SPAAR, SUPT6H, COPS3, SP5, HACD4, RBM34, POLG, GPX8, RMND5B, TAGAP, ATG13, DCAF11, GAS2, NIBAN3, MOSPD1, ERFL, STAC, ELAVL3, CCND1, VEZF1,
SNX22, ATF7-NPFF, TRERF1, TEC, TUBA4A, ANAPC2, RPS3A, MACC1, RPL34, PCIF1, UBE2S, MED14, C9orf40, IFT80, OSCP1, ZNF562, HGH1, ITFG2, CCL8, UBE2J1, KIAA1328, ARID4B, TRIM8, TPT1, TMIE,
GSTA4, TBX10, FNIP2, TRMT1, PPP1R15A, GIPC1, NRXN2, POC1A, PLCB3, CD48, ZNF804A, RAB5C, PRKRIP1, SREBF1, ZNF696, ZHX3, KEAP1, OGA, NTPCR, H2AC21, ITSN1, ATG9A, MST1R, SIN3B, ALG10B,
B3GNT4, WNT2B, PLXDC1, ANKRD63, TTC21B, LRRC36, ABHD1, GAA, FAM120A, TST, FAM47E, DDX25, TMEM254, RFESD, FLVCR2, HPS1, HIC1, ZNF747, FKTN, FUZ, ZBTB40, SLC38A12, TCF3, ZCCHC4, EXD1,
ZNF165, MCM4, ATP6AP1L, WWC2, ZHX1-C8orf76, TRMT112, SHPRH, CNPY3, MPRIP, TMED2, MRPL13, RHEB, TMEM69, SNX31, IL10RB, TMEM14A, ENO1, PROSER1, ZFP36L2, SFTPA2, NEURL3, GSKIP, CIRSR, DHX38, PHPT1,
CELA2B, GSPT2, COX19, ENTR1, ZNF674, ZNF124, RPUSD2, FAM234B, CST9, HS3ST2, SIX2, RAD54B, ANKRD24, CLNK, ZSCAN2, SLC33A1, MKRN2, FCHO1, CC2D1A, BRPF1, GMPR2, CCT6A, FOXJ1, PXT1, CFAP298,
SYT3, AKAP19, PHACTR4, NETO2, ARNT, ACTN4, MAFG, ZSCAN25, HES1, MIGA1, HSD17B11, SEMA3G, TOMM34, ZNF687, B4GALNT1, TUBA1C, TDRD7, KCNH8, MORC2, C22orf46P, SLC6A9, HDAC5, CAB39, MFF, CPSF7,
STK26, SAAL1, SPRYD3, CAPN5, GALNT6, DNAJA2, SLC35H1, ERAP1, CHTOP, AP1G1, TMEM18, ALDH18A1, GNA15, SRGAP3, IST1, CNIH3, DYNC2LI1, C1GALT1C1, DHFR, UQCC5, TAF1D, MLPH, PCNX4, PPP1R12B, IGFBP3,
ASAH1, GFPT2, ATP7A, SNUPN, EEF1E1, SMIM26, LONP2, FZD1, ZNF384, TTK, SEC23B, SMCO4, STARD6, MYB, ZDHHC21, DNAH2, MLLT3, PANO1, STAB1, BLOC1S5-TXNDC5, NTSR1, AJUBA, SVIL, ERAP2, CCDC87,
SF3B6, C19orf38, TNNI3K, WDR62, GABPA, DIP2A, DEDD2, CHD1L, SLFN5, SIPA1L1, HSPA5, ZBTB14, HSDL1, DLX3, TRIT1, TRPT1, ASGR1, CDC45, KIF20A, TNNC1, TWSG1, SPATA4, KCTD14, SERP1, ACTR3,
CLEC10A, PCDHB3, NCSTN, SPAG4, TOMM40L, ZNF891, PDCD5, TMEM44, CHD3, COQ10B, FPR1, WDR44, ZNF181, CCNH, KLHL24, NKG7, TMEM222, LY75, GRAP2, NDUFA2, RASA1, C2CD3, PSMG3, XKR5, IQCE,
KCTD10, TMEM43, NSL1, HMGCS1, COX14, ARIH1, UBQLN2, BTBD6, SPPL2A, PAFAH1B1, WIPI2, MFSD11, RNFT2, NHLRC2, SERTAD2, FLT3, POU4F1, WHRN, CSK, CBFB, PALD1, ZNF561, TMEM231, INKA1, RELL2,
ARID5B, CTDSPL, CHP1, POMP, PCDHGC3, NUP153, SYCE3, LDAH, ERP44, UGCG, WFS1, ZNF788P, CATSPER4, CSTPP1, KIF3B, GLMN, CD276, TRMO, PRKACA, TSHR, LRMDA, DNAJC5B, H2AC6, KLF10, STMND1,
PIGBOS1, PIGS, SLCO4A1, TECPR1, PAFAH1B2, MRPS2, ARAP3, NEMP2, PON2, SLC25A1, GNPTAB, SIRT4, ATG10, IFT122, PFN1, ZNF433, SF3A1, TMED4, CSRNP2, TUBB6, NTN1, BTF3L4, NECAB3, RC3H2, SFRP2,
POFUT4, UQCRB, ACSL1, VAMP4, SIRAL1, RBM33, CREB1, ZNF581, MPP7, MLEC, SLC35A4, PPEF1, LZTFL1, IMPA2, RPE, RAD51, ZBTB44, ZNF274, ING4, GP9, VPS33A, C11orf21, CCNQ, EVI2A, CEP19,
NXPH1, COPZ1, SH3RF1, RAB1A, EXO1, BCL9, FBRSL1, DLX4, TTC23, UBE2L6, MAP3K8, BAG1, FCRL2, QDPR, CDC5L, ELMO3, C9orf72, TWF1, ZNF423, ZBTB47, FUCA2, CFDP1, SDHD, DDX42, NUCKS1,
SAC3D1, ZNF33B, ZNF544, ALS2, SPATA2, KCNH2, MIGA2, NKAPD1, BRINP3, PDE6D, ZNF852, MAGED2, MCPH1, PPCDC, PLEKHA8, PLAGL1, DHFR2, BLZF1, METTL27, ACSL3, PUF60, ZNF692, CAMP, SLTM, TPRA1,
MRPS18A, FN1, GPBP1L1, PDE7A, DUSP4, BMAL2, MMP19, PDHB, GLT1D1, USP36, ZNF263, WDR87, RC3H1, DHX33, ATG2A, FITM1, SCAPER, RNF207, LRP11, SCUBE2, SMARCC2, ADK, ETFB, CENPH, PTCD2,
CDO1, SUPT3H, EBPL, MRPL39, PWP1, PEX16, ELP2, USP33, RNASE4, HNMT, ATG4B, KATNAL2, DENND2B, ENSA, DNAH8, G3BP1, CSKMT, HDAC6, DONSON, DCAF17, LRRC71, RHBDF2, CCT4, BABAM1, PDP1,
NID1, GNAT2, HIVEP3, SLC7A2, BIVM, NLRP12, LSP1, MAPRE1, TRAF7, GPR160, RANBP3, FBXW5, CADM2, ATXN2L, CASP6, HEYL, SHFL, MRGPRG, DCUN1D3, CISD2, HCN2, NOCT, KLHL3, HTR3A, CLCF1,
LRRC32, TRIB2, DLL4, TLE1, MRPS27, NDUFA10, IL4I1, ELK1, ACE, NDUFB1, ZNF621, DR1, CFAP54, BCAS3, CREB3L2, HCST, GLUD1, TMEM126B, RNF130, ZNF787, ZNF669, GNA13, UIMC1, SHOC2, NOP2,
EP300, OMA1, PCBP4, LPCAT1, RABIF, BTBD1, POLE2, VPS50, TRIM33, BRINP1, ERICH6, KDM7A, ANKRA2, TCAIM, ITPKB, TRAPPC3, PTGFRN, MAP3K2, KANK1, TMEM217, ZNF791, P2RX1, PTRH2, H1-5, PHOSPHO2,
NSMAF, C6orf52, MED17, EFCAB7, CRIP3, FPGS, THBS1, DRC7, COTL1, CLPSL2, UBXN1, XPC, FAM174B, SNRPG, ZNF410, LARS1, AGMAT, JADE2, COMMD8, ABCB9, METTL8, TINF2, PDGFRA, PLCL2, ZNF480,
PEX3, SLC43A1, PIGA, JADE3, GLRX3, MARCHF2, TSPAN33, MRPL57, GPN3, USP21, BAG2, TMED8, HACE1, DDX19A, PPP2R5B, ANKRD33B, CIAO1, GABARAPL2, ZNF680, ZFAND6, CYP2W1, UCN2, OSGEP, APBB3, GCA,
NATD1, TTC14, IKBKB, CAPRIN2, TRNT1, BTN3A2, TM9SF1, MID2, HDAC8, PIGB, DACH1, TM2D1, XPO5, ATP5PO, USHBP1, HAP1, ZNF395, REV3L, APH1B, NME3, EID2B, LAP3, ITGAL, WDR27, ZBTB32,
MEF2D, MRM3, DPH1, RPL11, TTLL12, CEP43, CLEC4A, CDC26, IGFBP7, PDK3, GOLPH3L, USE1, DIAPH3, CMTR1, CNTLN, KIF21A, GALM, PIPOX, GSDMC, ZNF496, KHDC4, DPM1, FAM161B, ALG1, FLYWCH1,
ZSWIM8, MTA2, LRRK1, DALRD3, RFX5, ZNF512, SLC16A3, ZNF500, CD40, PLEKHH1, EGR4, PUM3, RUFY2, UBASH3B, SEMA6B, TGS1, TTPAL, ADORA2B, TRIO, MBOAT2, HAUS4, ZEB1, ADSS1, DHX15, WASHC5,
TRAPPC4, AVEN, MPEG1, EHD2, PTTG1, PTP4A2, KCNK6, LRRC20, LDLRAD4, GOPC, RBM38, DTNA, ZNF850, HHIPL1, FN3KRP, NAGLU, NFATC2IP, CFAP97D1, IKBKE, GAB1, SLC25A14, UCKL1, RSAD2, CNPPD1, TM6SF1,
SPATA20, SNAI1, CCL25, RSRP1, C1orf50, SRSF5, TOMM20L, DHX40, CYTH3, RFX7, ZNF597, SERPINB10, GAPVD1, CLIP1, PUM1, USP51, ARL6IP5, MDGA1, CENPQ, KBTBD4, CDC27, CDC23, HPF1, IFIT1, CSTF2,
UBR1, CTSA, GPR3, BRD10, TBKBP1, TRA2A, TCF7L1, DPH7, SGO2, SLCO4C1, ZGPAT, CLEC4C, B4GALT7, CLPP, ARPC1B, PAPOLG, SFR1, PDIA4, SYS1, ATOX1, RNF139, TRMT61A, H4C1, ZNF598, ZDHHC5,
TFAP4, BCL2L10, IPO11, TMX4, MRPS10, ZNF445, GDE1, MLNR, SIRT1, CBX2, KIAA0513, PHOSPHO1, OSGIN2, FBXO27, ZNF227, TIPRL, PUS1, RTL10, SDC4, NHSL3, OLFML2B, NDUFV1, HARS2, FAM199X, ZNF2,
CD244, CDK6, NUP85, CHMP6, HIP1, QSER1, TUBA1B, TMEM63B, MGAT1, RPAIN, PTX4, ERP27, WDR73, PFKL, HERPUD2, PLEKHM2, G6PC3, CLSPN, PARP10, RRAGD, SLC12A5, PCTP, DDX6, ADRA2A, ESRRA,
ZNF428, NAA10, FLII, NAPB, CYB5D1, GGT7, PLCB2, RBM14, ACTRT3, PRR7, PIGN, FKBP1B, CREBL2, DNASE1, SLC39A8, DTYMK, PIAS1, SCAF11, SCLT1, MSH3, PEX10, CD58, NOP9, GNAI3, PBXIP1,
FBXW2, TXLNA, PTCD3, FNBP1L, ATG16L2, SHB, ESPL1, CCNO, CARINH, LSM14B, TET3, PAQR4, IRS2, KRT13, SIL1, SLC30A7, HYAL2, NUMB, N4BP1, MBLAC2, RFX2, PCSK5, FAM228B, ANAPC15, CCN5,
SCN1B, MROH8, NAIF1, PINLYP, SETD2, PPP1R14A, SAXO6, RGS9BP, GTF3C1, PRPF38A, PAAF1, GPR141, ZNF613, ARRB2, ARMC8, STOM, DEPTOR, RECQL4, SLC25A16, CPE, WDR93, TCF7L2, ACTR8, TASOR, CDK5RAP1,
TASL, SERINC3, ZNRF3, TIFAB, PTPN9, DDX39A, SLC39A6, PPP1R2, ISCA1, GADL1, INAFM2, GTSF1L, NES, NEIL3, GFER, JKAMP, MSMO1, NUDT19, VANGL1, THADA, MANSC1, BAD, EIF4ENIF1, IGHMBP2, HACD2,
BIRC3, UROS, RPL10A, NUP160, ABCG1, HNRNPA1, DAGLA, KLF16, H2BC17, POLR3F, LSM8, PGAM1, RFX3, RPN2, NEURL2, APEX2, RMC1, CD99L2, DNAH10, ZCCHC17, ZFYVE27, SLC25A4, UNG, GTF3C6, COQ7,
NGFR, SRRM3, RTCA, DYRK3, PSMA3, NKAIN2, LDHA, HNRNPF, USP19, ZNF554, ICAM1, GPR137C, MAPK10, GPR37, BIRC2, TRGV5, ATIC, CMPK1, OSGEPL1, RAB5A, SLC35D2, ECHS1, RELL1, SEM1, RELCH,
PSMC4, CUL5, CCDC106, C9, PRR34, ADGRL1, SLC25A33, SAXO5, ABCA1, CLRN3, CASKIN2, EDRF1, ANKRD12, SHISA2, KLF9, MRPL36, NEMF, CALM1, C1QL4, NPTXR, SOCS6, ITPR2, HAX1, EPN1, APEX1,
DIAPH2, ENY2, GATM, SMAD4, TTC27, TDRKH, ACTR10, GINM1, CHCHD5, LRRC8C, DPP8, ABI1, FNTB, ZBTB11, CORO2B, MARK3, FOLR3, OR4D9, RTN1, CLDN5, JUN, PIMREG, TLR5, FOXN3, ADH1B,
SIAH2, CFAP99, HEMK2, S100A3, CCDC90B, RASGRP4, SLC13A5, USP15, CLEC2A, INSIG1, LMBRD2, FYN, CCDC167, FAM114A2, KRTCAP2, MRPL1, COMMD9, SEMA7A, SLC2A3, RNASEH2A, TYROBP, VPS37D, ABT1, C2CD2, FASTKD1,
TMEM216, DNAJC5, ANKRD13C-DT, GMNN, INTS2, MRPL41, BHLHE22, SYVN1, PGM2L1, CCR5, CPSF3, CD209, FTL, KAT14, LPGAT1, ZDHHC23, SFXN4, SLC25A46, DDX19B, ZNF14, UXT, SPR, AHSA2P, CCNP, RWDD2B,
IRAK2, ZDHHC18, GTF3C5, ZNF536, FYB2, THNSL1, FAM117B, NCKAP1, PRMT7, LLPH, LPXN, SNX1, MTCH1, ZNF865, TNFRSF10D, MYBPHL, RTEL1, SLC4A8, USP44, RALY, PADI2, GRWD1, PARK7, TMEM185B, CAMTA1,
MRPL58, TOR1B, ZNF18, ZNF318, MCOLN2, MEAF6, NFXL1, TRIM66, UBE2V2, TAF1, MAPKBP1, MAP3K4, TMCO6, SERAC1, TIPE1, NAP1L1, P4HA1, C11orf65, NCKAP5L, CCAR2, EIF2B5, PLEKHN1, PEAK1, LSM7, DDX5,
TMEM127, GTPBP2, MRTFB, ZNF101, STX18, ATP11A, RNFT1, PSD, SPN, MICALL2, ARSI, MILR1, ATP6V1G1, PIP4K2A, PCNX1, LEMD1, PAG1, DBF4B, SEC22C, SLC27A5, ZNF567, SAP18, ZNF749, DKFZp434P228, CHRNE,
ITPR1, RAE1, ABCA13, ATAD3A, C3orf49, MKKS, ETV6, KPNA4, CWC15, SOS1, MYPOP, WWOX, LASP1NB, TPI1, B4GALT6, EXD2, SEMA4D, CDCA7, RPP38, C19orf25, ZFR2, SCYGR10, SLC35F1, DCAKD, PRDM1,
HSP90AB1, UMPS, MED15, SLC25A51, PPP2R2D, PQBP1, BHLHE40, TRAPPC9, CENPV, CENPBD1P, AJM1, CCNA1, SMARCD2, GTPBP8, PITPNC1, SACK1A, PDCD6, NDUFAF6, ADAM8, FAM9B, NUB1, AP3B1, CEP290, ANKLE2, CBL,
CRYL1, ACTN2, CARM1, ZNF83, SMC5, ADAMDEC1, PPIF, IL27RA, FOXA1, CLEC5A, PIGO, INO80, GRB2, WSB1, SLFN11, E2F6, DNAJC14, HERC5, SH2B1, ARHGAP22, SEPTIN1, INPPL1, SIGMAR1, MYORG, GIMAP1-GIMAP5,
OR2S2, CETN3, TMEFF1, RPS10, ZBTB41, CEBPB, ZNF571, ORC1, SGPL1, SP2, ADAM9, ZG16B, LYRM2, RRS1, SLC39A14, IGLV6-57, HSPB9, CHST2, CTNNBL1, CAVIN2, RPS13, OST4, BUD31, RPUSD4, DSN1,
PTPDC1, ETFDH, RAB28, ILDR2, KLHL20, MTRES1, INTS5, FMO4, TGOLN2, AGA, TEAD3, ZBTB46, HES6, ST6GALNAC4, TMEM59, VDAC2, CCDC88A, SAMD3, BRIX1, CCNT2, POLR1E, JMJD1C, TTLL4, TLE6, SLC45A3,
DUSP10, POLR1G, TRMT10B, SH2D5, APBB1IP, MTMR14, GOLM1, PALB2, LTO1, SMU1, LAT, SLC17A3, TXN2, RAB40B, P3H3, ADPRM, BLOC1S1, PDF, PHKB, HBEGF, FAM32A, SLC2A4, CBX1, BDKRB2, LYSMD3,
SEH1L, BNC2, LRRTM3, DTWD1, R3HDM2, TMEM25, SLC16A1, PRKAG2, TEX36, MBTPS1, VPS35, ZNF816, NLRC5, CCRL2, IFIH1, PACC1, MSANTD1, FGD6, HNRNPR, NR4A3, MS4A6E, CD46, AKAP1, PACSIN3, ABCB7,
PITPNM1, TMEM129, CSE1L, SNX17, SERPINE1, C18orf32, C4orf46, OTULINL, TMED1, CCNE2, KBTBD7, UBL3, RNF217, RARS2, RPL32, LCLAT1, HFM1, MRPL19, CUL7, RAMP1, MAST1, PRSS27, DKC1, NMB, SNAPC5,
NDUFAF2, CCDC150, DAB1, DLST, PARP14, SLC35A5, PIP4P2, HMGN2, NXPE3, SPIN4, ELOVL1, ZFAND4, STK11IP, CXCL12, TESMIN, PPP1R9B, KNSTRN, MTURN, GM2A, ZWILCH, CDV3, MLC1, ARHGAP24, SLC22A15, HMMR,
ZSCAN31, DST, TMEM79, PRKD3, PLCXD2, MRTO4, RPL23, GIMD1, KARS1, CCDC194, EP400P1, FNBP4, BRMS1L, ZMYM5, SDHAF1, EIF4EBP2, RRBP1, STXBP4, RIC1, PTK2, TCEANC2, SGTA, POU6F1, FOSL1, CCDC92,
NACC1, PRKN, RRP9, ANKHD1, DDB2, ZBTB1, PRR5, MAP3K3, XBP1, KCTD17, NRBP2, SEC13, ARL8B, CXCL2, INTS4, NDC80, TIGD1, ABCB10, ZIC2, SERPINB6, DPY30, NCK1, NDUFV2, CNR1, NR2C2,
MFAP2, DNAAF9, GIMAP2, TXNRD1, FECH, TMEM273, CD2, GADD45B, SYNE2, REEP4, LSM6, OGG1, R3HCC1L, TAF1A, KCTD21, DENR, KIF20B, MAMDC4, TESPA1, MFSD2A, EIF3I, CNOT10, DIAPH1, GSK3A, NUDT5,
NUTM1, S100A11, CA4, LMLN, TEX38, SPEG, ZNF713, PARP6, SNAPC1, TBC1D2, CD9, UTP23, PLK3, PTGS1, DCAF15, LAMB1, NT5C1A, S100A9, GSTM4, ZCCHC9, AHCYL2, MCM7, HS6ST1, BBS1, PKHD1,
RNF34, RASSF2, PAIP2, ARHGEF16, PRP4K, S100P, ZNF292, UBE2T, TCIRG1, ZC3H7B, WDR33, CCNE1, BNIP3L, GPR21, NMI, NPR2, MSL1, NPL, COQ9, METTL25, RPP25L, ZBTB26, CRTC2, NFX1, HAPSTR1,
TAF11, PRCC, RTCB, SUFU, ATL3, TMEM105, C11orf68, EIF5A2, HCCS
